Organism: Mus musculus
Source: miEAA, miRWalk GO mature

microRNAs (1):
- mmu-miR-34b-5p

microRNA set: GO0043277 apoptotic cell clearance
